Organism: Caenorhabditis elegans
Source: Gene Ontology annotations
Aspect: cellular component
Evidence codes: IBA biological aspect of ancestor; IEA electronic annotation

Genes annotated directly (1):
- F23H11.2: part of, IEA; IBA

GO term: RNA polymerase I core factor complex
A RNA polymerase I-specific transcription factor complex that is required for the transcription of rDNA by RNA polymerase I. In yeast the complex consists of Rrn6p, Rrn7p, and Rrn11p.
Identifier: GO:0070860
Parent terms: is a RNA polymerase I transcription regulator complex
